# JUN (Jun proto-oncogene, AP-1 transcription factor subunit) (part 2 of 2)

Organism: Homo sapiens
Source: TFLink, small-scale evidence

Targets, continued:
- MMP3: chromatin immunoprecipitation assay, inferred by curator [GTRD, TRED, TRRUST]; PMID 15777790, 9334186, 1429874, 27924024, 17202159, 29087512
- TGFB1: chromatin immunoprecipitation assay, inferred by curator [GTRD, KEGG_via_DoRothEA, ReMap, TFactS_via_DoRothea, TRED]; PMID 29126285, 27899662, 10843986, 22761861, 27924024, 17202159
- PEX3 (peroxisomal biogenesis factor 3): chromatin immunoprecipitation assay, inferred by curator [GTRD, ReMap, TRED]; PMID 29126285, 27924024, 17202159
- UGT2B17 (UDP glucuronosyltransferase family 2 member B17): chromatin immunoprecipitation assay, inferred by curator [GTRD, TRED]; PMID 27924024, 17202159
- AIRE: chromatin immunoprecipitation assay, inferred by curator [GTRD, ReMap, TRED]; PMID 29126285, 27924024, 17202159
- CELSR1: chromatin immunoprecipitation assay, inferred by curator [GTRD, ReMap, TRED]; PMID 29126285, 27924024, 17202159
- RARA: chromatin immunoprecipitation assay, inferred by curator [GTRD, TRRUST]; PMID 27924024, 29087512, 9377582
- POU1F1: inferred by curator [TRED]; PMID 17202159
- COL3A1: chromatin immunoprecipitation assay, inferred by curator [ReMap, TRED]; PMID 29126285, 17202159
- CD209 (CD209 molecule): inferred by curator [TRED]; PMID 17202159
- MET: chromatin immunoprecipitation assay, inferred by curator [GTRD, ReMap, TRED]; PMID 29126285, 27924024, 17202159
- BCHE: chromatin immunoprecipitation assay, inferred by curator [GTRD, TRED]; PMID 27924024, 17202159
- KCNMB1: inferred by curator [TRED]; PMID 17202159
- POLD2: chromatin immunoprecipitation assay, inferred by curator [GTRD, TRED, TRRUST]; PMID 17202159, 29087512, 10978529, 27924024
- GCLC: chromatin immunoprecipitation assay, electrophoretic mobility shift assay, inferred by curator [GTRD, HTRI, TRRUST]; PMID 11912197, 16054171, 29087512, 27924024, 11233143, 22900683
- MMP9: chromatin immunoprecipitation assay, inferred by curator [GTRD, IntAct_via_DoRothEA, KEGG_via_DoRothEA, ORegAnno, ReMap, TRED, TRRD_via_DoRothEA, TRRUST]; PMID 21474819, 15777790, 29126285, 16014933, 10935492, 11752324 and 10 more
- MSR1: chromatin immunoprecipitation assay, inferred by curator [GTRD, ReMap, TRRUST]; PMID 29126285, 8114743, 27924024, 29087512, 9743233
- CD5: inferred by curator [TRED]; PMID 17202159
- SEC62: chromatin immunoprecipitation assay, inferred by curator [GTRD, ReMap, TRED]; PMID 29126285, 27924024, 17202159
- NUCLEOLIN: chromatin immunoprecipitation assay, inferred by curator [GTRD, TRED]; PMID 27924024, 17202159
- VAV1 (vav guanine nucleotide exchange factor 1): chromatin immunoprecipitation assay, inferred by curator [GTRD, TRED]; PMID 27924024, 17202159
- CTNNB1: chromatin immunoprecipitation assay, inferred by curator [GTRD, TFactS_via_DoRothea]; PMID 22761861, 14706452, 27924024
- MAT2A: chromatin immunoprecipitation assay, inferred by curator [GTRD, ReMap, TRED, TRRUST]; PMID 29126285, 14530285, 27924024, 17202159, 29087512
- NANOS3: chromatin immunoprecipitation assay, inferred by curator [GTRD, ReMap, TRRUST]; PMID 29126285, 29087512, 11382920, 27924024
- REN: chromatin immunoprecipitation assay, inferred by curator [GTRD, ReMap, TRRD_via_DoRothEA, TRRUST]; PMID 29126285, 11752324, 27924024, 29087512, 9690204
- KCTD11: chromatin immunoprecipitation assay, inferred by curator [GTRD, ReMap, TRRUST]; PMID 27924024, 29087512, 29126285, 9690204
- SLC6A4: inferred by curator [TRED]; PMID 17202159
- STMN1 (stathmin 1): chromatin immunoprecipitation assay, inferred by curator [GTRD, ReMap, TRRUST]; PMID 15474303, 29087512, 29126285, 27924024
- POMC: inferred by curator [TRED]; PMID 17202159
- ITGA6: chromatin immunoprecipitation assay, inferred by curator [GTRD, TRED]; PMID 27924024, 17202159
- SOX7: chromatin immunoprecipitation assay, inferred by curator [GTRD, ReMap, TRRUST]; PMID 22171135, 29087512, 29126285, 27924024
- FOS: chromatin immunoprecipitation assay, inferred by curator [GTRD, ORegAnno, PAZAR, ReMap, TRED]; PMID 29126285, 26578589, 18971253, 27924024, 17202159
- COL1A1: chromatin immunoprecipitation assay, inferred by curator [GTRD, TRED]; PMID 27924024, 17202159
- PDK1: chromatin immunoprecipitation assay, inferred by curator [GTRD, TRRUST]; PMID 29087512, 27924024, 19910471
- FGF7: chromatin immunoprecipitation assay, inferred by curator [GTRD, TRRUST]; PMID 29087512, 27924024, 15840658
- GUCA2B: inferred by curator [TRED]; PMID 17202159
- TNFAIP6: chromatin immunoprecipitation assay, inferred by curator [GTRD, ReMap, TRED]; PMID 29126285, 27924024, 17202159
- IVL: chromatin immunoprecipitation assay, inferred by curator [GTRD, TRED]; PMID 27924024, 17202159
- SCGB1A1: inferred by curator [TRED]; PMID 17202159
- CTSL: chromatin immunoprecipitation assay, inferred by curator [GTRD, KEGG_via_DoRothEA, TRRUST]; PMID 9038212, 29087512, 27924024, 27899662
- EDN1: chromatin immunoprecipitation assay, inferred by curator [GTRD, KEGG_via_DoRothEA, ReMap, TFactS_via_DoRothea, TRED, TRRUST]; PMID 12208352, 29126285, 27899662, 16740983, 22761861, 27924024 and 2 more
- IGFBP2: chromatin immunoprecipitation assay, inferred by curator [GTRD, ReMap, TRED]; PMID 29126285, 27924024, 17202159
- SERPINB5: chromatin immunoprecipitation assay, inferred by curator [GTRD, TFactS_via_DoRothea]; PMID 9040939, 22761861, 27924024
- GM2A: chromatin immunoprecipitation assay, inferred by curator [GTRD, ReMap, TRED]; PMID 29126285, 27924024, 17202159
- EGFR: chromatin immunoprecipitation assay, inferred by curator [GTRD, ReMap, TRRUST]; PMID 29087512, 29126285, 27924024, 10803405
- TFPI2: chromatin immunoprecipitation assay, inferred by curator [GTRD, ReMap, TRED]; PMID 29126285, 27924024, 17202159
- TFF1: chromatin immunoprecipitation assay, inferred by curator [GTRD, IntAct_via_DoRothEA, ReMap, TRED, TRRUST]; PMID 29126285, 24234451, 19487245, 25303530, 12021387, 27924024 and 2 more
- IL12A: chromatin immunoprecipitation assay, inferred by curator [GTRD, ReMap, TRRUST]; PMID 27924024, 29087512, 29126285, 22904313
- SPI1: chromatin immunoprecipitation assay, inferred by curator [GTRD, ReMap, TRED, TRRUST]; PMID 29126285, 9988737, 27924024, 17202159, 29087512
- MGP: chromatin immunoprecipitation assay, inferred by curator [GTRD, ReMap, TRED, TRRUST]; PMID 29126285, 11425864, 27924024, 17202159, 29087512
- KRT16: chromatin immunoprecipitation assay, inferred by curator [GTRD, TRED, TRRUST]; PMID 16214953, 27924024, 12954631, 17202159, 29087512
- DNAJA3: chromatin immunoprecipitation assay, inferred by curator [GTRD, ReMap, TRED]; PMID 29126285, 27924024, 17202159
- OXTR: chromatin immunoprecipitation assay, inferred by curator [GTRD, ReMap, TRED, TRRUST]; PMID 29126285, 10218980, 27924024, 17202159, 29087512
- SMAD7: chromatin immunoprecipitation assay, inferred by curator [FANTOM4_via_DoRothEA, GTRD, ReMap, TRRUST]; PMID 29126285, 20211142, 15579469, 27924024, 29087512
- ME2: chromatin immunoprecipitation assay, inferred by curator [GTRD, ReMap, TRED]; PMID 29126285, 27924024, 17202159
- PENK: chromatin immunoprecipitation assay, inferred by curator [GTRD, ORegAnno, TRED, TRRUST]; PMID 26578589, 7935470, 27924024, 17202159, 29087512
- FASLG: inferred by curator [KEGG_via_DoRothEA, TRRUST]; PMID 27899662, 19670268, 29087512, 9710625, 14563113
- DDIT3 (DNA damage inducible transcript 3): chromatin immunoprecipitation assay, inferred by curator [FANTOM4_via_DoRothEA, GTRD, ReMap, TRRUST]; PMID 29126285, 20211142, 8670069, 27924024, 22622069, 29087512
- NIN: chromatin immunoprecipitation assay, inferred by curator [GTRD, ReMap, TRED]; PMID 29126285, 27924024, 17202159
- EZH2 (enhancer of zeste 2 polycomb repressive complex 2 subunit): chromatin immunoprecipitation assay, inferred by curator [GTRD, ReMap, TRRUST]; PMID 23116973, 29087512, 29126285, 27924024
- LOC102724560: inferred by curator [TRED]; PMID 17202159
- TCIRG1: chromatin immunoprecipitation assay, inferred by curator [GTRD, ReMap, TRED]; PMID 29126285, 27924024, 17202159
- IL24: chromatin immunoprecipitation assay, inferred by curator [GTRD, TRED, TRRUST]; PMID 17202159, 29087512, 21357535, 27924024
- NPPA: chromatin immunoprecipitation assay, inferred by curator [GTRD, TRED]; PMID 27924024, 17202159
- NOX5: chromatin immunoprecipitation assay, inferred by curator [GTRD, IntAct_via_DoRothEA, TRRUST]; PMID 24234451, 29087512, 27924024, 22348975
- IL1B: chromatin immunoprecipitation assay, inferred by curator [GTRD, KEGG_via_DoRothEA, ReMap, TRRUST]; PMID 29126285, 27899662, 11306276, 27924024, 29087512
- CD82: chromatin immunoprecipitation assay, inferred by curator [GTRD, TRRD_via_DoRothEA, TRRUST]; PMID 15580298, 29087512, 27924024, 11752324
- RNMT: chromatin immunoprecipitation assay, inferred by curator [GTRD, ReMap, TRED]; PMID 29126285, 27924024, 17202159
- NGF (nerve growth factor): chromatin immunoprecipitation assay, inferred by curator [GTRD, ReMap, TRED, TRRUST]; PMID 29126285, 27924024, 2111020, 17202159, 29087512
- DDX21 (DExD-box helicase 21): chromatin immunoprecipitation assay, inferred by curator [GTRD, ReMap, TRRUST]; PMID 22550165, 29087512, 29126285, 27924024
- NR3C1: chromatin immunoprecipitation assay, inferred by curator [FANTOM4_via_DoRothEA, GTRD, TRRD_via_DoRothEA]; PMID 11752324, 9657066, 20211142, 11325517, 12753290, 27924024 and 1 more
- MMP20 (matrix metallopeptidase 20): chromatin immunoprecipitation assay, inferred by curator [GTRD, TRRUST]; PMID 17611094, 29087512, 27924024
- CX3CL1: inferred by curator [IntAct_via_DoRothEA]; PMID 25040843, 24234451
- ALDOA: chromatin immunoprecipitation assay, inferred by curator [GTRD, ReMap, TRED]; PMID 29126285, 27924024, 17202159
- FGL2: chromatin immunoprecipitation assay, inferred by curator [GTRD, TRED]; PMID 27924024, 17202159
- LGALS3: chromatin immunoprecipitation assay, inferred by curator [GTRD, ReMap, TRRUST]; PMID 16285957, 29087512, 29126285, 27924024
- PDYN: inferred by curator [TRED]; PMID 17202159
- CYP2J2: chromatin immunoprecipitation assay, electrophoretic mobility shift assay, inferred by curator [GTRD, HTRI, ReMap, TRRUST]; PMID 29126285, 16008525, 12737630, 27924024, 29087512, 22900683
- CSTB: chromatin immunoprecipitation assay, inferred by curator [GTRD, ReMap, TRED]; PMID 29126285, 27924024, 17202159
- IL23A: chromatin immunoprecipitation assay, inferred by curator [GTRD, ReMap, TRRUST]; PMID 29126285, 22904313, 17569750, 27924024, 29087512
- IGF1: chromatin immunoprecipitation assay, electrophoretic mobility shift assay, inferred by curator [GTRD, HTRI, TRED]; PMID 17202159, 27924024, 19103645, 22900683
- TSHB: inferred by curator [TRED]; PMID 17202159
- JUN: chromatin immunoprecipitation assay, inferred by curator [GTRD, ORegAnno, PAZAR, ReMap, TRED, TRRUST]; PMID 29126285, 19671687, 26578589, 9502786, 18971253, 27924024 and 2 more
- ELN: chromatin immunoprecipitation assay, inferred by curator [GTRD, TRED, TRRUST]; PMID 17202159, 12135766, 29087512, 27924024
- CYP1A2: inferred by curator [TRRUST]; PMID 29087512, 12135113
- PRKCB: chromatin immunoprecipitation assay, inferred by curator [GTRD, TRED]; PMID 27924024, 17202159
- MMP1: chromatin immunoprecipitation assay, electrophoretic mobility shift assay, inferred by curator [GTRD, HTRI, IntAct_via_DoRothEA, KEGG_via_DoRothEA, ReMap, TFactS_via_DoRothea, TRRUST]; PMID 15090544, 29126285, 25260594, 24234451, 27899662, 19708869 and 8 more
- PPARA: chromatin immunoprecipitation assay, inferred by curator [GTRD, HTRI, TRED, TRRUST]; PMID 27924024, 18625220, 17202159, 29087512, 10542237, 22900683
- TXN: chromatin immunoprecipitation assay, inferred by curator [GTRD, ReMap, TRED, TRRUST]; PMID 29126285, 27924024, 17202159, 29087512, 12414792
- SMAD4 (SMAD family member 4): chromatin immunoprecipitation assay, inferred by curator [GTRD, TRED]; PMID 27924024, 17202159
- TP53: chromatin immunoprecipitation assay, inferred by curator [FANTOM4_via_DoRothEA, GTRD, HTRI, KEGG_via_DoRothEA, ReMap, TRED, TRRUST]; PMID 29126285, 27899662, 17321721, 20211142, 22859294, 10348347 and 4 more
- GNLY: inferred by curator [TRED]; PMID 17202159
- GREB1: chromatin immunoprecipitation assay, inferred by curator [GTRD, IntAct_via_DoRothEA]; PMID 24234451, 27924024, 25303530
- GJB2: chromatin immunoprecipitation assay, inferred by curator [GTRD, TRED]; PMID 27924024, 17202159
- CD22: chromatin immunoprecipitation assay, inferred by curator [GTRD, ReMap, TRED]; PMID 29126285, 27924024, 17202159
- JAK3: chromatin immunoprecipitation assay, inferred by curator [GTRD, TRED]; PMID 27924024, 17202159
- LOX (lysyl oxidase): chromatin immunoprecipitation assay, inferred by curator [GTRD, ReMap, TRED]; PMID 29126285, 27924024, 17202159
- VDR: chromatin immunoprecipitation assay, inferred by curator [FANTOM4_via_DoRothEA, GTRD, TRRUST]; PMID 17121851, 20211142, 27924024, 11983707, 15930183, 29087512
- CCN2: chromatin immunoprecipitation assay, inferred by curator [GTRD, ReMap, TRRUST]; PMID 20711235, 29087512, 29126285, 27924024
- TNNC1 (troponin C1, slow skeletal and cardiac type): chromatin immunoprecipitation assay, inferred by curator [GTRD, ReMap, TRED]; PMID 29126285, 27924024, 17202159
- MTCH1: chromatin immunoprecipitation assay, inferred by curator [GTRD, ReMap, TRED]; PMID 29126285, 27924024, 17202159
- FGFBP1: inferred by curator [TRED]; PMID 17202159
- CIITA: chromatin immunoprecipitation assay, inferred by curator [GTRD, TRED]; PMID 27924024, 17202159
- MUC4: chromatin immunoprecipitation assay, inferred by curator [GTRD, TRED]; PMID 27924024, 17202159
- GBA1: chromatin immunoprecipitation assay, inferred by curator [GTRD, ReMap, TRED]; PMID 29126285, 27924024, 17202159
- ALOX12: chromatin immunoprecipitation assay, inferred by curator [GTRD, TRRUST]; PMID 29087512, 14518567, 27924024
- BDKRB1: chromatin immunoprecipitation assay, inferred by curator [GTRD, ReMap, TRED]; PMID 29126285, 27924024, 17202159
- SPRR1A: inferred by curator [TRED]; PMID 17202159
- AR: chromatin immunoprecipitation assay, inferred by curator [GTRD, TRRUST]; PMID 17721441, 20148354, 16732317, 27924024, 14614224, 29087512
- EXOC3: chromatin immunoprecipitation assay, inferred by curator [GTRD, ReMap, TRED]; PMID 29126285, 27924024, 17202159
- NEIL1: chromatin immunoprecipitation assay, inferred by curator [GTRD, TRRUST]; PMID 16118226, 29087512, 27924024
- PDE5A: chromatin immunoprecipitation assay, inferred by curator [GTRD, ReMap, TRED]; PMID 29126285, 27924024, 17202159
- BATF3: chromatin immunoprecipitation assay, inferred by curator [GTRD, ReMap, TRED, TRRUST]; PMID 29126285, 27924024, 17202159, 29087512, 12087103
- MMP12: chromatin immunoprecipitation assay, electrophoretic mobility shift assay, inferred by curator [GTRD, HTRI, ReMap, TRED, TRRUST]; PMID 12622720, 29126285, 11444842, 27924024, 17202159, 29087512 and 1 more
- NR0B2: chromatin immunoprecipitation assay, inferred by curator [GTRD, ReMap, TRED]; PMID 29126285, 27924024, 17202159
- EIF4G2: chromatin immunoprecipitation assay, inferred by curator [GTRD, ReMap, TRED]; PMID 29126285, 27924024, 17202159
- PLA2G4A: chromatin immunoprecipitation assay, inferred by curator [GTRD, IntAct_via_DoRothEA, TRED]; PMID 17202159, 27924024, 24234451, 24069158
- CCND2: chromatin immunoprecipitation assay, inferred by curator [GTRD, ReMap, TRED]; PMID 29126285, 27924024, 17202159
- IFNG: electrophoretic mobility shift assay, inferred by curator [HTRI, KEGG_via_DoRothEA, TFactS_via_DoRothea, TRRUST]; PMID 7759501, 27899662, 20304822, 18641343, 11943142, 22761861 and 5 more
- IL5RA: chromatin immunoprecipitation assay, inferred by curator [GTRD, ReMap, TRRD_via_DoRothEA, TRRUST]; PMID 9742933, 29126285, 11752324, 27924024, 29087512
- TP73: chromatin immunoprecipitation assay, inferred by curator [GTRD, TRRUST]; PMID 29087512, 27924024, 15302867
- IL3: chromatin immunoprecipitation assay, inferred by curator [GTRD, TRRUST]; PMID 29087512, 27924024, 7642615
- CLN5: chromatin immunoprecipitation assay, inferred by curator [GTRD, TRED]; PMID 27924024, 17202159
- PPP4C: chromatin immunoprecipitation assay, inferred by curator [GTRD, ReMap, TRED]; PMID 29126285, 27924024, 17202159
- IL7R: chromatin immunoprecipitation assay, inferred by curator [GTRD, ReMap, TRED]; PMID 29126285, 27924024, 17202159
- CCL7 (C-C motif chemokine ligand 7): chromatin immunoprecipitation assay, inferred by curator [GTRD, ReMap, TRED]; PMID 29126285, 27924024, 17202159
- TNFSF10: chromatin immunoprecipitation assay, inferred by curator [GTRD, ReMap, TRED]; PMID 29126285, 27924024, 17202159
- SPRR3: chromatin immunoprecipitation assay, inferred by curator [GTRD, ReMap, TRED, TRRUST]; PMID 29126285, 9889002, 27924024, 17202159, 29087512
- ETS2: chromatin immunoprecipitation assay, inferred by curator [GTRD, ReMap, TRED, TRRUST]; PMID 29126285, 27924024, 22354960, 17202159, 29087512
- TIMP2: chromatin immunoprecipitation assay, inferred by curator [GTRD, ReMap, TRED, TRRUST]; PMID 29126285, 8810321, 27924024, 17202159, 29087512
- NANOS2: chromatin immunoprecipitation assay, inferred by curator [GTRD, TRRUST]; PMID 9776360, 12788789, 29087512, 27924024, 14962367
- ETS1: chromatin immunoprecipitation assay, inferred by curator [GTRD, ReMap, TRED, TRRUST]; PMID 29126285, 27924024, 1945412, 17202159, 29087512
- VEGFD: chromatin immunoprecipitation assay, inferred by curator [GTRD, KEGG_via_DoRothEA, TRRUST]; PMID 29087512, 27924024, 19136250, 27899662
- SPP1: chromatin immunoprecipitation assay, inferred by curator [GTRD, TFactS_via_DoRothea, TRED]; PMID 21467818, 22761861, 27924024, 17202159, 20339243
- CDK5R1: chromatin immunoprecipitation assay, inferred by curator [GTRD, ReMap, TRRUST]; PMID 22550165, 29087512, 29126285, 27924024
- PCDHB11: inferred by curator [TRED]; PMID 17202159
- TBXAS1: chromatin immunoprecipitation assay, inferred by curator [GTRD, TRED]; PMID 27924024, 17202159
- DDX56: chromatin immunoprecipitation assay, inferred by curator [GTRD, TRRUST]; PMID 22550165, 29087512, 27924024
- KRT18: chromatin immunoprecipitation assay, inferred by curator [GTRD, ReMap, TRED]; PMID 29126285, 27924024, 17202159
- SLC6A2: chromatin immunoprecipitation assay, inferred by curator [GTRD, TRED]; PMID 27924024, 17202159
- SMAD6: chromatin immunoprecipitation assay, inferred by curator [GTRD, ReMap, TRED]; PMID 29126285, 27924024, 17202159
- TFRC: chromatin immunoprecipitation assay, inferred by curator [GTRD, ReMap, TRED]; PMID 29126285, 27924024, 17202159
- PLAUR (plasminogen activator, urokinase receptor): chromatin immunoprecipitation assay, electrophoretic mobility shift assay, inferred by curator [GTRD, HTRI, ReMap, TRED, TRRD_via_DoRothEA, TRRUST]; PMID 29126285, 11752324, 11234878, 16893520, 17510314, 8761947 and 5 more
- OXT: inferred by curator [TRED]; PMID 17202159
- APOE: chromatin immunoprecipitation assay, inferred by curator [GTRD, ReMap, TRED]; PMID 29126285, 27924024, 17202159
- PDGFRB: chromatin immunoprecipitation assay, inferred by curator [GTRD, ReMap, TRED]; PMID 29126285, 27924024, 17202159
- MAP3K1: chromatin immunoprecipitation assay, inferred by curator [GTRD, ReMap, TRRUST]; PMID 29126285, 29087512, 9710625, 27924024
- BECN1: chromatin immunoprecipitation assay, inferred by curator [GTRD, ReMap, TRRUST]; PMID 29126285, 29087512, 19060920, 27924024
- APOM (apolipoprotein M): chromatin immunoprecipitation assay, inferred by curator [GTRD, ReMap, TRRUST]; PMID 29126285, 29087512, 21454713, 27924024
- CXCL8: chromatin immunoprecipitation assay, electrophoretic mobility shift assay, inferred by curator [GTRD, HTRI, IntAct_via_DoRothEA, KEGG_via_DoRothEA, ORegAnno, ReMap, TRRD_via_DoRothEA, TRRUST]; PMID 29126285, 24234451, 18684922, 11752324, 27899662, 26578589 and 11 more
- CCND1: chromatin immunoprecipitation assay, electrophoretic mobility shift assay, inferred by curator [GTRD, HTRI, KEGG_via_DoRothEA, ReMap, TFactS_via_DoRothea, TRED, TRRUST]; PMID 21474819, 22900683, 29126285, 27899662, 14672732, 20220142 and 8 more
- CYP11A1: chromatin immunoprecipitation assay, inferred by curator [GTRD, ReMap, TRED, TRRUST]; PMID 11057754, 29126285, 27924024, 17202159, 29087512
- CCR7: chromatin immunoprecipitation assay, inferred by curator [GTRD, ReMap, TRED]; PMID 29126285, 27924024, 17202159
- ATP2A2: chromatin immunoprecipitation assay, inferred by curator [GTRD, ReMap, TRED]; PMID 29126285, 27924024, 17202159
- MT1A (metallothionein 1A): chromatin immunoprecipitation assay, inferred by curator [GTRD, TRED]; PMID 27924024, 17202159
- RUNX2: chromatin immunoprecipitation assay, inferred by curator [FANTOM4_via_DoRothEA, GTRD, ReMap, TRED, TRRUST]; PMID 29126285, 20211142, 27924024, 17202159, 29087512, 11604227
- CSTA: chromatin immunoprecipitation assay, electrophoretic mobility shift assay, inferred by curator [GTRD, HTRI, ReMap, TRRUST]; PMID 29126285, 9651321, 27924024, 29087512, 22900683
- VEGFA (vascular endothelial growth factor A): chromatin immunoprecipitation assay, inferred by curator [GTRD, HTRI, KEGG_via_DoRothEA, ReMap, TRED, TRRD_via_DoRothEA, TRRUST]; PMID 29126285, 19553068, 27899662, 11752324, 11731421, 27924024 and 3 more
- SYK: chromatin immunoprecipitation assay, inferred by curator [GTRD, ReMap, TRRUST]; PMID 29087512, 29126285, 27924024, 22354960
- RARB: chromatin immunoprecipitation assay, inferred by curator [GTRD, TRRUST]; PMID 27924024, 29087512, 9377582
- NHLH2: chromatin immunoprecipitation assay, inferred by curator [GTRD, TRED]; PMID 27924024, 17202159
- LORICRIN (loricrin cornified envelope precursor protein): inferred by curator [TRRUST]; PMID 12200429, 29087512
- SLC46A1: chromatin immunoprecipitation assay, inferred by curator [GTRD, TFactS_via_DoRothea]; PMID 19643086, 22761861, 27924024
- DBH: inferred by curator [TRED]; PMID 17202159
- SLC19A1: chromatin immunoprecipitation assay, inferred by curator [GTRD, TRRUST]; PMID 11078737, 29087512, 27924024
- ACE: chromatin immunoprecipitation assay, inferred by curator [GTRD, ReMap, TRED]; PMID 29126285, 27924024, 17202159
- FOXC1: chromatin immunoprecipitation assay, inferred by curator [GTRD, IntAct_via_DoRothEA, ReMap]; PMID 24234451, 29126285, 27924024, 25303530
- CCL2: chromatin immunoprecipitation assay, inferred by curator [GTRD, KEGG_via_DoRothEA, ORegAnno, ReMap, TRED, TRRUST]; PMID 29126285, 27899662, 26578589, 27924024, 18443042, 17202159 and 1 more
- CLU: chromatin immunoprecipitation assay, inferred by curator [GTRD, ReMap, TRED]; PMID 29126285, 27924024, 17202159
- HRH1: chromatin immunoprecipitation assay, inferred by curator [GTRD, ReMap, TRED]; PMID 29126285, 27924024, 17202159
